Organism: Danio rerio
Source: Gene Ontology annotations
Aspect: biological process
Evidence codes: IBA biological aspect of ancestor; IEA electronic annotation

Genes annotated directly (4):
- g6pd (glucose-6-phosphate dehydrogenase): involved in, IBA
- h6pd (hexose-6-phosphate dehydrogenase/glucose 1-dehydrogenase): involved in, IBA
- pgd (phosphogluconate dehydrogenase): involved in, IBA
- pgls (6-phosphogluconolactonase): involved in, IEA

GO term: pentose-phosphate shunt, oxidative branch
The branch of the pentose-phosphate shunt which involves the oxidation of glucose 6-P and produces ribulose 5-P, reduced NADP+ and carbon dioxide (CO2).
Identifier: GO:0009051
Synonyms: oxidative branch, pentose pathway; oxidative pentose phosphate pathway; pentose phosphate pathway, oxidative branch; pentose phosphate shunt, oxidative branch; pentose-phosphate pathway, oxidative branch
Parent terms: is a NADPH regeneration; is a carbohydrate derivative metabolic process; part of pentose-phosphate shunt
